positive regulation of lipophagy
Mus musculus, Gene Ontology annotations

Any process that activates or increases the frequency, rate or extent of lipophagy.

Identifier: GO:1904504
Synonyms: up regulation of lipophagy; up-regulation of lipophagy; upregulation of lipophagy
Parent terms: is a positive regulation of macroautophagy; is a regulation of lipophagy
Regulates: positively regulates lipophagy
Aspect: biological process
Evidence codes: IEA electronic annotation; IMP mutant phenotype; ISO sequence orthology; ISS sequence or structural similarity

Genes annotated directly (5):
- Adrb2 (adrenergic receptor, beta 2): involved in, ISS; IEA
- Htt (huntingtin): involved in, ISO; IEA
- Sptlc1 (serine palmitoyltransferase, long chain base subunit 1): acts upstream of or within, ISO (positively regulates lipophagy)
- Sptlc2 (serine palmitoyltransferase, long chain base subunit 2): acts upstream of or within, ISO (occurs in liver; positively regulates lipophagy)
- Sesn2 (sestrin 2): acts upstream of or within, IMP PMID:22958918
